Gene list: double-strand break repair via homologous recombination (GO:0000724)
Species: Saccharomyces cerevisiae
Database: YeastEnrichr library GO Biological Process 2018
Set type: genes annotated to a Gene Ontology biological process

Genes (63):
- RAD50 (MRX complex DNA-binding subunit)
- ELG1 (Elg1p)
- RAD59 (Rad59p)
- MUS81 (Mus81p)
- POL32 (DNA polymerase delta subunit POL32)
- TAH11 (Tah11p)
- HST4 (NAD-dependent histone deacetylase HST4)
- YKU70 (ATP-dependent DNA helicase YKU70)
- PSF3 (DNA replication protein PSF3)
- MMS22 (Mms22p)
- RSC2 (Rsc2p)
- PSF1 (DNA replication protein PSF1)
- SEM1 (proteasome regulatory particle lid subunit SEM1)
- ESC2 (Esc2p)
- SGS1 (ATP-dependent DNA helicase SGS1)
- SLD2 (Sld2p)
- LRS4 (Lrs4p)
- MEC3 (Mec3p)
- BUD27 (prefoldin-like protein)
- SLD5 (DNA replication protein SLD5)
- AHC1 (Ahc1p)
- IRC4 (Irc4p)
- MCM4 (MCM DNA helicase complex subunit MCM4)
- SLX4 (Slx4p)
- ADA2 (chromatin-binding transcription regulator ADA2)
- MCM2 (MCM DNA helicase complex subunit MCM2)
- CDC45 (DNA replication initiation factor CDC45)
- MRE11 (MRX complex nuclease subunit)
- CDC7 (serine/threonine protein kinase CDC7)
- MCM3 (MCM DNA helicase complex subunit MCM3)
- RTT109 (H3 histone acetyltransferase RTT109)
- NSE1 (Smc5-Smc6 complex subunit NSE1)
- SMC3 (cohesin subunit SMC3)
- BRE1 (E3 ubiquitin-protein ligase BRE1)
- PIF1 (DNA helicase PIF1)
- SCC2 (cohesin-loading factor complex subunit SCC2)
- RFA1 (replication factor A subunit protein RFA1)
- PPH3 (phosphoprotein phosphatase PP4 catalytic subunit PPH3)
- PSF2 (DNA replication protein PSF2)
- SLD3 (Sld3p)
- SMC6 (DNA repair protein SMC6)
- MCM10 (Mcm10p)
- DPB11 (protein kinase activating protein DPB11)
- WSS1 (metalloendopeptidase WSS1)
- YKU80 (ATP-dependent DNA helicase YKU80)
- IRC7 (cysteine-S-conjugate beta-lyase IRC7)
- SNF5 (Snf5p)
- CTF4 (chromatin-binding protein CTF4)
- RFA2 (Rfa2p)
- ECM11 (Ecm11p)
- RAD54 (DNA-dependent ATPase RAD54)
- RAD6 (E2 ubiquitin-conjugating protein RAD6)
- PDR10 (ATP-binding cassette multidrug transporter PDR10)
- MCM5 (MCM DNA helicase complex subunit MCM5)
- IRC20 (E3 ubiquitin-protein ligase IRC20)
- RAD52 (recombinase RAD52)
- MCD1 (kleisin alpha)
- CTF18 (Ctf18p)
- MCM7 (DNA replication licensing factor MCM7)
- MCM6 (MCM DNA helicase complex subunit MCM6)
- HST3 (NAD-dependent histone deacetylase HST3)
- RFA3 (Rfa3p)
- RAD1 (ssDNA endodeoxyribonuclease RAD1)
